Organism: Rattus norvegicus
Source: miEAA, GO Annotations indirect mature

microRNAs (1):
- rno-miR-203a-3p

microRNA set: cardiac neural crest cell migration involved in outflow tract morphogenesis (GO:0003253)
